GO term: ceramide-1-phosphate phosphatase activity
Species: Macaca mulatta
Database: Gene Ontology annotations
Description: Catalysis of the reaction: ceramide-1-phosphate + H2O = ceramide+ phosphate.
Identifier: GO:0106235
Parent terms: is a lipid phosphatase activity
Aspect: molecular function
Evidence codes: IEA electronic annotation

Genes annotated directly (2):
- PLPP3 (phospholipid phosphatase 3): enables, IEA
- PLPP1 (phospholipid phosphatase 1): enables, IEA
